Organism: Homo sapiens
Source: Harmonizome
SNP-phenotype associations curated by ClinVar users from various sources

Neurodegeneration with brain iron accumulation 6: COASY
Ciliary dyskinesia, primary, 7: DNAH11
Failure of tooth eruption, primary: PTH1R
Chylomicron retention disease: SAR1B
  Chylomicron retention disease (CRD) is a type of familial hypocholesterolemia characterized by malnutrition, failure to thrive, growth failure, vitamin E deficiency and hepatic, neurologic and ophthalmologic complications. (Orphanet Rare Disease Ontology, Orphanet_71)
Erythrocytosis, familial, 3: EGLN1
Hypogonadotropic hypogonadism 19 with or without anosmia: DUSP6
Epileptic encephalopathy, early infantile, 19: GABRA1
Pituitary hormone deficiency, combined 4: LHX4
Candidiasis, familial, 2: CARD9
Primary hyperparathyroidism: PTH
  Xref MGI. (Human Disease Ontology, DOID_11202)
Deafness, high-frequency sensorineural, X-linked: PRPS1
Congenital erythropoietic porphyria: UROS
Aarskog syndrome: FGD1
  A monogenic disease affects a person's height, muscles, skeleton, genitals, and appearance of the face. (Human Disease Ontology, DOID_6683)
Glut1 deficiency syndrome 1, autosomal recessive: SLC2A1
Lipodystrophy, familial partial, type 5: CIDEC
Andermann syndrome: SLC12A6
Congenital muscular dystrophy-dystroglycanopathy without mental retardation, type B5: FKRP
Deficiency of butyrylcholine esterase: BCHE
Myasthenic syndrome, presynaptic, congenital, with or without motor neuropathy: SYT2
Morbid obesity: PPARG
Loeys-Dietz syndrome, type 4: TGFB2
Mental retardation, autosomal recessive 2: CRBN
mitochondrial 3-hydroxy-3-methylglutaryl-CoA synthase deficiency: HMGCS2
Congenital disorder of glycosylation type 1L: ALG9
Congenital disorder of glycosylation type 1F: MPDU1
Van Maldergem Wetzburger Verloes syndrome: DCHS1
Histiocytosis-lymphadenopathy plus syndrome: SLC29A3
X-Linked Mental Retardation 41: GDI1
Hereditary hemorrhagic telangiectasia type 2: ACVRL1
Ciliary dyskinesia, primary, 17: DNAAF19

Collection: ClinVar Gene-Phenotype Associations
